Organism: Drosophila melanogaster
Source: FlyBase phenotype annotations (phenotypic class, or the anatomical structure affected)
Aspect: phenotypic class

Genes whose perturbation gives this phenotype (151):
- Cad99C: Cad99C<21-5> PMID:16260500; Cad99C<21-9> PMID:16260500; Cad99C<21-8> PMID:16260500
- wa: wa<1> (dominant)
- mei(3)M20: mei(3)M20<1> PMID:15126399
- sto: sto<tpw>
- Lint-O: Lint-O<KO> PMID:35993198
- fs(2)E5: fs(2)E5<1> (recessive)
- wuho: wuho<7> PMID:16762337
- colt: colt<P> PMID:9409834
- split-thorax: split-thorax<1>
- Gprk2: Gprk2<06936> PMID:11319866
- asp: asp<1> PMID:15242765; asp<DD4> PMID:15242765
- Delta: Delta<K2R-HA> PMID:37974242
- msl-2: msl-2<Hsp83.PK> PMID:9038337
- enok: enok<1> (germline clone)
- mim: mim<null> PMID:20385776
- CycE: CycE<01672> (recessive) PMID:9691043
- CG44249: miso<null> (recessive) PMID:40169226
- Egfr: Egfr<t1> (recessive) PMID:10215623
- stai: stai<KO> PMID:22808215
- Neurl4: Neurl4<Δ1> (maternal effect) PMID:26116656
- pita: pita<2> (germline clone) PMID:14704173
- ms(3)A81: ms(3)A81<A81> (recessive) PMID:8776866
- tsl: tsl<00617> PMID:8276237
- Pink1: Pink1<unspecified> PMID:16672981
- Chc: Chc<4> (recessive) PMID:9550716
- 36w: 36w<1>
- Arf6: Arf6<1> PMID:18039970
- pph: pph<1> (recessive)
- fs(1)de1: fs(1)de1<f> (recessive) PMID:2499437
- corolla: corolla<1> PMID:24913682
- gcm: gcm<rA87.P> PMID:27886257
- Nup154: Nup154<tlp1> (recessive) PMID:9732281; Nup154<tlp1> (recessive)
- E2f2: E2f2<329> (recessive) PMID:11748144
- glob1: glob1<KG06649> (germline clone) PMID:27503269; glob1<KG06649> PMID:27503269
- Lrrk: Lrrk<e03680> PMID:22171073
- crm: crm<2>
- vas: vas<k07233> (recessive)
- alphaTub84B: αTub84B<7> PMID:2498648
- Klp3A: Klp3A<mei-352> PMID:4625747
- M6: M6<Δ01-470> (recessive) PMID:21603606
- mei-9: mei-9<A1> (recessive) PMID:189178
- apx: apx<1>
- dl (dorsal): dl<RHR.Hsp83.lacZ> (dominant) PMID:8622655
- dsx: dsx<46> (dominant); dsx<28> (dominant)
- trol: trol<6> PMID:4631596
- narya: narya<JJ6> PMID:37124137; narya<G4> PMID:37124137
- H: H<WA> PMID:38790181; H<mutNLS3NES> PMID:38790181
- gd: gd<5> (recessive, heat sensitive) PMID:3129326
- Hrb27C: Hrb27C<k16203> (germline clone) PMID:15130489
- l(2)DTS486: l(2)DTS486<1> (dominant, heat sensitive)
- MAN1: MAN1<ΔC> PMID:20036230
- Rbp9: Rbp9<P2567> PMID:10082516; Rbp9<P2398> PMID:10082516
- trem: trem<3065> PMID:21383963; trem<0936> PMID:21383963; trem<f05981> PMID:21383963; 1 more
- ord: ord<5> PMID:21080953; ord<ys91> PMID:15126399
- Nop60B: Nop60B<1> (recessive) PMID:10087258
- mir-ban: mir-ban<EPg30491> PMID:12196398; mir-ban<EP3622> PMID:12196398
- geminin: geminin<k09107> PMID:11641279
- wash: wash<Δ185> PMID:29549166
- Ppat-Dpck: Ppat-Dpck<43> (recessive) PMID:18407920; Ppat-Dpck<43>
- mus101 (mutagen-sensitive 101): mus101<D1> PMID:3928429; mus101<ts1> PMID:3928429
- mip130: mip130<1-36> PMID:15256498
- puc: puc<A251.1F3> (germline clone) PMID:16079158
- sn: sn<P2> (recessive)
- Src64B: Src64B<ko> PMID:22132220; Src64B<Δ19> (recessive) PMID:9655810; Src64B<KG00213> (recessive); 5 more
- lup-1: lup-1<HB223> (recessive) PMID:15338233
- rey: rey<3>
- Atal: Atal<S13> (dominant) PMID:22817636
- Nxf3: Nxf3<D434R.KI.LAP> (progressive) PMID:31398345
- Mos (Mos oncogene): Mos<unspecified> PMID:14711418
- SCCRO: SCCRO<J34> PMID:26792857
- rl: rl<Sem> (dominant) PMID:10511556
- bf: bf<1>
- Septin2: Septin2<2> PMID:24433211; Septin2<1> PMID:24433211
- srl: srl<KG08646> PMID:31251895
- park: park<1> PMID:26035866; park<25> PMID:26035866
- Hmr (Hybrid male rescue): Hmr<Df> (recessive) PMID:19153254; Hmr<EY12237> (recessive) PMID:19153254
- PolQ: PolQ<D2> PMID:7678905
- boc: boc<1> (recessive) PMID:8244010
- Sumo (Small ubiquitin like modifier): Sumo<04493> (germline clone) PMID:19529778; Sumo<k01211> (germline clone) PMID:19529778
- BicD (Bicaudal D): BicD<H2> PMID:10655224
- Oamb: Oamb<unspecified> (recessive) PMID:19262750
- pcm: pcm<5> (recessive); pcm<3> (recessive)
- lov: lov<66> (recessive) PMID:23620738
- Nup44A (Nucleoporin at 44A): Nup44A<Δ15> (recessive) PMID:21521741
- mus102: mus102<A5> PMID:189178
- l(1)10Bh: l(1)10Bh<1>; l(1)10Bh<3ms>
- mir-989: mir-989<KO> PMID:25535920
- ptg: ptg<7> (recessive) PMID:2495539
- gro: gro<BFP2> PMID:1638995
- hpRNA:CR32205: hpRNA:LINR-1<Δ> PMID:36044841
- tiny-bristle: tiny-bristle<1>
- mle: mle<nap-ts1> PMID:22513411
- Atg9: Atg9<B5> PMID:31740789
- Cdc27: Cdc27<S092309> PMID:12953067; Cdc27<L7123> PMID:12953067
- Eph (Eph receptor tyrosine kinase): Eph<KD> PMID:22615969
- SRPK (SR Protein Kinase): SRPK<PL63> (recessive) PMID:1905300
- gce: gce<2.5k> PMID:21968404
- Nep2: Nep2<Δ> PMID:24395329
- Panx: Panx<Ctp-mut> PMID:33574069
- sti: sti<5> PMID:15240570
- Met: Met<27> PMID:21968404
- std: std<1> (heat sensitive)
- scal: scal<1>
- mei-218: mei-218<1> PMID:21080953
- qkr58E-3: qkr58E-3<minus> PMID:12563030
- Hsp83: Hsp83<P> PMID:22369091
- klar: klar<marb-CD4> PMID:18820482
- gcl: gcl<rev390> (maternal effect) PMID:10545238
- Pxt: Pxt<EY03052> (recessive) PMID:18216169
- Tfb5: Tfb5<SH1279> PMID:22865882
- rn: rn<2> (recessive)
- Trl (Trithorax-like): Trl<en82>
- Wdr24: Wdr24<1> (recessive) PMID:27166823
- Ras85D: Ras85D<KP> PMID:19840402
- E2f1: E2f1<i2> (recessive) PMID:10197983
- mir-124: mir-124<KO> PMID:25169673
- fs(3)96A-96B: fs(3)96A-96B<A265.2F3> PMID:2517254
- her (hermaphrodite): her<mat-1> PMID:9486796
- dkl: dkl<1>
- ss: ss<a52g>
- wdl: wdl<1>
- Pabp2 (Pabp2): Pabp2<6> (recessive) PMID:16198293
- Pal1: Pal1<ta-1>
- mei-41: mei-41<A16> PMID:12807779; mei-41<D19> PMID:12807779; mei-41<D5> PMID:12807779; 22 more
- mus302 (mutagen-sensitive 302): mus302<D1> PMID:7678905
- by: by<2> PMID:12874122
- CG4045: Mettl1<KO2> (recessive) PMID:39317727; Mettl1<KO1> (recessive) PMID:39317727
- p53: p53<B41.5> PMID:35023826
- spoon: spoon<mdi-1> (recessive) PMID:27053724
- P32: P32<2> (maternal effect) PMID:25228646; P32<2> PMID:25228646
- mt:CoI: mt:CoI<R301S> PMID:18653897
- pelo: pelo<1> PMID:7588080
- mir-276b: mir-276b<KO> PMID:25535920
- Su(f)D: Su(f)D<1>
- CkIIbeta (Casein kinase II beta subunit): CkIIβ<mbuP1> PMID:16530986
- chic: chic<01320> (recessive) PMID:9450933; chic<07886> (recessive) PMID:7600952; chic<R1> (recessive) PMID:9450933; 7 more
- porin: porin<Rev8> (recessive) PMID:20110367
- BEAF-32: BEAF-32<AB-KO> (recessive) PMID:17435231
- Lhr: Lhr<KO> (progressive) PMID:24651406; Lhr<KO> (recessive) PMID:24651406
- ras: ras<79f19>
- rst: rst<4>
- fs(1)Ya: fs(1)Ya<14-77> PMID:1986869; fs(1)Ya<5> PMID:1986869
- op: op<1>
- ALiX: ALiX<f03094> PMID:25635693
- mir-282: mir-282<RSX> PMID:23852386
- ebi: ebi<P7> (recessive) PMID:10215623; ebi<E90> (recessive) PMID:10215623
- Bar: Bar<36b>
- Hr78: Hr78<2> (maternal effect) PMID:14599492; Hr78<3> (maternal effect) PMID:14599492
- sina: sina<A4> PMID:31107865
- f: f<G> (dominant)
- kipf: kipf<fs1> PMID:36193674

Phenotype: female semi-sterile
A phenotype that is a reduction in the ability of females to produce fertilized eggs as a result of mating to below 50% of wild-type.
Identifier: FBcv:0000367
Parent terms: is a semi-sterile
